Organism: Saccharomyces cerevisiae S288C
Source: Saccharomyces Genome Database phenotype annotations

Genes whose perturbation gives this phenotype (128):
- COX18 (membrane insertase COX18): null, homozygous diploid, competitive growth, Fitness defect score (Z-score): >4 PMID:19043571
- TVP23 (Tvp23p): null, homozygous diploid, competitive growth, Fitness defect score (Z-score): >4 PMID:19043571
- MRH4 (ATP-dependent RNA helicase): null, homozygous diploid, competitive growth, Fitness defect score (Z-score): >4 PMID:19043571
- MRPL9 (mitochondrial 54S ribosomal protein uL3m MRPL9): null, homozygous diploid, competitive growth, Fitness defect score (Z-score): >4 PMID:19043571
- QCR8 (ubiquinol--cytochrome-c reductase subunit 8): null, homozygous diploid, competitive growth, Fitness defect score (Z-score): >4 PMID:19043571
- COX17 (copper metallochaperone COX17): null, homozygous diploid, competitive growth, Fitness defect score (Z-score): >4 PMID:19043571
- MSM1 (methionine--tRNA ligase MSM1): null, homozygous diploid, competitive growth, Fitness defect score (Z-score): >4 PMID:19043571
- YLR202C: null, homozygous diploid, competitive growth, Fitness defect score (Z-score): >4 PMID:19043571
- MAC1 (Mac1p): null, homozygous diploid, competitive growth, Fitness defect score (Z-score): >4 PMID:19043571
- MGA2 (Mga2p): null, homozygous diploid, competitive growth, Fitness defect score (Z-score): >4 PMID:19043571
- PGD1 (Pgd1p): null, homozygous diploid, competitive growth, Fitness defect score (Z-score): >4 PMID:19043571
- YDR230W: null, homozygous diploid, competitive growth, Fitness defect score (Z-score): >4 PMID:19043571
- RSM22 (tRNA methyltransferase RSM22): null, homozygous diploid, competitive growth, Fitness defect score (Z-score): >4 PMID:19043571
- QCR9 (ubiquinol--cytochrome-c reductase subunit 9): null, homozygous diploid, competitive growth, Fitness defect score (Z-score): >4 PMID:19043571
- RCF2 (Rcf2p): null, homozygous diploid, competitive growth, Fitness defect score (Z-score): >4 PMID:19043571
- INO4 (Ino4p): null, homozygous diploid, competitive growth, Fitness defect score (Z-score): >4 PMID:19043571
- COQ1 (trans-hexaprenyltranstransferase): null, homozygous diploid, competitive growth, Fitness defect score (Z-score): >4 PMID:19043571
- PPT2 (holo-): null, homozygous diploid, competitive growth, Fitness defect score (Z-score): >4 PMID:19043571
- RPN11 (proteasome regulatory particle lid subunit RPN11): null, heterozygous diploid, competitive growth, Fitness defect score (Z-score): >4 PMID:19043571
- INO2 (Ino2p): null, homozygous diploid, competitive growth, Fitness defect score (Z-score): >4 PMID:19043571
- MRPL28 (mitochondrial 54S ribosomal protein mL40 MRPL28): null, homozygous diploid, competitive growth, Fitness defect score (Z-score): >4 PMID:19043571
- MRP2 (mitochondrial 37S ribosomal protein uS14m MRP2): null, homozygous diploid, competitive growth, Fitness defect score (Z-score): >4 PMID:19043571
- RPT6 (proteasome regulatory particle base subunit RPT6): null, heterozygous diploid, competitive growth, Fitness defect score (Z-score): >4 PMID:19043571
- SMC3 (cohesin subunit SMC3): null, heterozygous diploid, competitive growth, Fitness defect score (Z-score): >4 PMID:19043571
- DBF2 (serine/threonine-protein kinase DBF2): null, homozygous diploid, competitive growth, Fitness defect score (Z-score): >4 PMID:19043571
- FSH2 (putative serine hydrolase): null, homozygous diploid, competitive growth, Fitness defect score (Z-score): >4 PMID:19043571
- COX20 (Cox20p): null, homozygous diploid, competitive growth, Fitness defect score (Z-score): >4 PMID:19043571
- COQ9 (ubiquinone biosynthesis protein COQ9): null, homozygous diploid, competitive growth, Fitness defect score (Z-score): >4 PMID:19043571
- MSW1 (tryptophan--tRNA ligase MSW1): null, homozygous diploid, competitive growth, Fitness defect score (Z-score): >4 PMID:19043571
- GTF1 (glutamyl-tRNA(Gln) amidotransferase subunit F): null, homozygous diploid, competitive growth, Fitness defect score (Z-score): >4 PMID:19043571
- HEM12 (uroporphyrinogen decarboxylase HEM12): null, heterozygous diploid, competitive growth, Fitness defect score (Z-score): >4 PMID:19043571
- MRPS16 (mitochondrial 37S ribosomal protein bS16m MRPS16): null, homozygous diploid, competitive growth, Fitness defect score (Z-score): >4 PMID:19043571
- CIN4 (Arf family GTPase CIN4): null, homozygous diploid, competitive growth, Fitness defect score (Z-score): >4 PMID:19043571
- FAS1 (tetrafunctional fatty acid synthase subunit FAS1): null, heterozygous diploid, competitive growth, Fitness defect score (Z-score): >4 PMID:19043571
- PKC1 (protein kinase C): null, heterozygous diploid, competitive growth, Fitness defect score (Z-score): >4 PMID:19043571
- AEP1 (Aep1p): null, homozygous diploid, competitive growth, Fitness defect score (Z-score): >4 PMID:19043571
- CBS1 (Cbs1p): null, homozygous diploid, competitive growth, Fitness defect score (Z-score): >4 PMID:19043571
- RAD5 (DNA helicase RAD5): null, homozygous diploid, competitive growth, Fitness defect score (Z-score): >4 PMID:19043571
- RRB1 (ribosome biosynthesis protein RRB1): null, heterozygous diploid, competitive growth, Fitness defect score (Z-score): >4 PMID:19043571
- RPN5 (proteasome regulatory particle lid subunit RPN5): null, heterozygous diploid, competitive growth, Fitness defect score (Z-score): >4 PMID:19043571
- CCM1 (Ccm1p): null, homozygous diploid, competitive growth, Fitness defect score (Z-score): >4 PMID:19043571
- YDR114C (uncharacterized protein): null, homozygous diploid, competitive growth, Fitness defect score (Z-score): >4 PMID:19043571
- RML2 (mitochondrial 54S ribosomal protein uL2m RML2): null, homozygous diploid, competitive growth, Fitness defect score (Z-score): >4 PMID:19043571
- ISM1 (isoleucine--tRNA ligase ISM1): null, homozygous diploid, competitive growth, Fitness defect score (Z-score): >4 PMID:19043571
- TRP4 (anthranilate phosphoribosyltransferase): null, homozygous diploid, competitive growth, Fitness defect score (Z-score): >4 PMID:19043571
- PET494 (Pet494p): null, homozygous diploid, competitive growth, Fitness defect score (Z-score): >4 PMID:19043571
- ATP3 (F1F0 ATP synthase subunit gamma): null, homozygous diploid, competitive growth, Fitness defect score (Z-score): >4 PMID:19043571
- DAD1 (Dad1p): null, heterozygous diploid, competitive growth, Fitness defect score (Z-score): >4 PMID:19043571
- MSD1 (aspartate--tRNA ligase MSD1): null, homozygous diploid, competitive growth, Fitness defect score (Z-score): >4 PMID:19043571
- RIM1 (Rim1p): null, homozygous diploid, competitive growth, Fitness defect score (Z-score): >4 PMID:19043571
- LCB5 (sphinganine kinase LCB5): null, homozygous diploid, competitive growth, Fitness defect score (Z-score): >4 PMID:19043571
- CTR1 (high-affinity Cu transporter CTR1): null, homozygous diploid, competitive growth, Fitness defect score (Z-score): >4 PMID:19043571
- RSM7 (mitochondrial 37S ribosomal protein uS7m RSM7): null, homozygous diploid, competitive growth, Fitness defect score (Z-score): >4 PMID:19043571
- MRPL40 (mitochondrial 54S ribosomal protein uL24m MRPL40): null, homozygous diploid, competitive growth, Fitness defect score (Z-score): >4 PMID:19043571
- RPN6 (proteasome regulatory particle lid subunit RPN6): null, heterozygous diploid, competitive growth, Fitness defect score (Z-score): >4 PMID:19043571
- YNR042W: null, homozygous diploid, competitive growth, Fitness defect score (Z-score): >4 PMID:19043571
- MRPL17 (mitochondrial 54S ribosomal protein mL46 MRPL17): null, homozygous diploid, competitive growth, Fitness defect score (Z-score): >4 PMID:19043571
- IRR1 (cohesin subunit IRR1): null, heterozygous diploid, competitive growth, Fitness defect score (Z-score): >4 PMID:19043571
- COX11 (Cox11p): null, homozygous diploid, competitive growth, Fitness defect score (Z-score): >4 PMID:19043571
- COQ2 (4-hydroxybenzoate octaprenyltransferase): null, homozygous diploid, competitive growth, Fitness defect score (Z-score): >4 PMID:19043571
- MRS1 (Mrs1p): null, homozygous diploid, competitive growth, Fitness defect score (Z-score): >4 PMID:19043571
- CYT1 (ubiquinol--cytochrome-c reductase catalytic subunit CYT1): null, homozygous diploid, competitive growth, Fitness defect score (Z-score): >4 PMID:19043571
- MGM101 (Mgm101p): null, homozygous diploid, competitive growth, Fitness defect score (Z-score): >4 PMID:19043571
- CBS2 (Cbs2p): null, homozygous diploid, competitive growth, Fitness defect score (Z-score): >4 PMID:19043571
- ATP25 (Atp25p): null, homozygous diploid, competitive growth, Fitness defect score (Z-score): >4 PMID:19043571
- CBP1 (Cbp1p): null, homozygous diploid, competitive growth, Fitness defect score (Z-score): >4 PMID:19043571
- RPT4 (proteasome regulatory particle base subunit RPT4): null, heterozygous diploid, competitive growth, Fitness defect score (Z-score): >4 PMID:19043571
- MIP1 (DNA-directed DNA polymerase gamma MIP1): null, homozygous diploid, competitive growth, Fitness defect score (Z-score): >4 PMID:19043571
- RRG7 (Rrg7p): null, homozygous diploid, competitive growth, Fitness defect score (Z-score): >4 PMID:19043571
- MRPL51 (mitochondrial 54S ribosomal protein mL43 MRPL51): null, homozygous diploid, competitive growth, Fitness defect score (Z-score): >4 PMID:19043571
- ALG13 (N-acetylglucosaminyldiphosphodolichol N-acetylglucosaminyltransferase catalytic subunit ALG13): null, heterozygous diploid, competitive growth, Fitness defect score (Z-score): >4 PMID:19043571
- ABF2 (DNA-binding protein ABF2): null, homozygous diploid, competitive growth, Fitness defect score (Z-score): >4 PMID:19043571
- MST1 (threonine--tRNA ligase MST1): null, homozygous diploid, competitive growth, Fitness defect score (Z-score): >4 PMID:19043571
- ABF1 (DNA-binding protein ABF1): null, heterozygous diploid, competitive growth, Fitness defect score (Z-score): >4 PMID:19043571
- EXO84 (exocyst subunit EXO84): null, heterozygous diploid, competitive growth, Fitness defect score (Z-score): >4 PMID:19043571
- PMA1 (H(+)-exporting P2-type ATPase PMA1): null, heterozygous diploid, competitive growth, Fitness defect score (Z-score): >4 PMID:19043571
- RSM19 (mitochondrial 37S ribosomal protein uS19m RSM19): null, homozygous diploid, competitive growth, Fitness defect score (Z-score): >4 PMID:19043571
- COQ10 (ubiquinone-binding protein COQ10): null, homozygous diploid, competitive growth, Fitness defect score (Z-score): >4 PMID:19043571
- COX14 (Cox14p): null, homozygous diploid, competitive growth, Fitness defect score (Z-score): >4 PMID:19043571
- COQ6 (putative N,N-dimethylaniline monooxygenase COQ6): null, homozygous diploid, competitive growth, Fitness defect score (Z-score): >4 PMID:19043571
- FZO1 (mitofusin): null, homozygous diploid, competitive growth, Fitness defect score (Z-score): >4 PMID:19043571
- COX12 (cytochrome c oxidase subunit VIb): null, homozygous diploid, competitive growth, Fitness defect score (Z-score): >4 PMID:19043571
- TRP5 (tryptophan synthase TRP5): null, homozygous diploid, competitive growth, Fitness defect score (Z-score): >4 PMID:19043571
- BCS1 (bifunctional AAA family ATPase chaperone/translocase BCS1): null, homozygous diploid, competitive growth, Fitness defect score (Z-score): >4 PMID:19043571
- COX9 (cytochrome c oxidase subunit VIIa): null, homozygous diploid, competitive growth, Fitness defect score (Z-score): >4 PMID:19043571
- FAR8 (Far8p): null, homozygous diploid, competitive growth, Fitness defect score (Z-score): >4 PMID:19043571
- EUG1 (protein disulfide isomerase EUG1): null, homozygous diploid, competitive growth, Fitness defect score (Z-score): >4 PMID:19043571
- FAF1 (Faf1p): null, heterozygous diploid, competitive growth, Fitness defect score (Z-score): >4 PMID:19043571
- SEC13 (GTPase-activating protein SEC13): null, heterozygous diploid, competitive growth, Fitness defect score (Z-score): >4 PMID:19043571
- IMP1 (endopeptidase catalytic subunit IMP1): null, homozygous diploid, competitive growth, Fitness defect score (Z-score): >4 PMID:19043571
- HYP2 (translation elongation factor eIF-5A): null, heterozygous diploid, competitive growth, Fitness defect score (Z-score): >4 PMID:19043571
- NUS1 (ditrans,polycis-polyprenyl diphosphate synthase): null, heterozygous diploid, competitive growth, Fitness defect score (Z-score): >4 PMID:19043571
- YTH1 (cleavage polyadenylation factor RNA-binding subunit YTH1): null, heterozygous diploid, competitive growth, Fitness defect score (Z-score): >4 PMID:19043571
- PET130 (Pet130p): null, homozygous diploid, competitive growth, Fitness defect score (Z-score): >4 PMID:19043571
- CEG1 (mRNA guanylyltransferase): null, heterozygous diploid, competitive growth, Fitness defect score (Z-score): >4 PMID:19043571
- MSY1 (tyrosine--tRNA ligase MSY1): null, homozygous diploid, competitive growth, Fitness defect score (Z-score): >4 PMID:19043571
- RSM25 (mitochondrial 37S ribosomal protein mS23 RSM25): null, homozygous diploid, competitive growth, Fitness defect score (Z-score): >4 PMID:19043571
- CBP2 (Cbp2p): null, homozygous diploid, competitive growth, Fitness defect score (Z-score): >4 PMID:19043571
- COX15 (Cox15p): null, homozygous diploid, competitive growth, Fitness defect score (Z-score): >4 PMID:19043571
- MCK1 (serine/threonine/tyrosine protein kinase MCK1): null, homozygous diploid, competitive growth, Fitness defect score (Z-score): >4 PMID:19043571
- TRP3 (bifunctional anthranilate synthase/indole-3-glycerol-phosphate synthase): null, homozygous diploid, competitive growth, Fitness defect score (Z-score): >4 PMID:19043571
- FYV10 (glucose-induced degradation complex subunit FYV10): null, homozygous diploid, competitive growth, Fitness defect score (Z-score): >4 PMID:19043571
- ATP2 (F1F0 ATP synthase subunit beta): null, homozygous diploid, competitive growth, Fitness defect score (Z-score): >4 PMID:19043571
- YPR123C: null, homozygous diploid, competitive growth, Fitness defect score (Z-score): >4 PMID:19043571
- DSS1 (exoribonuclease II): null, homozygous diploid, competitive growth, Fitness defect score (Z-score): >4 PMID:19043571
- RRG9 (mitochondrial ribosome assembly protein RRG9): null, homozygous diploid, competitive growth, Fitness defect score (Z-score): >4 PMID:19043571
- COX23 (Cox23p): null, homozygous diploid, competitive growth, Fitness defect score (Z-score): >4 PMID:19043571
- SCO1 (Cu-binding protein SCO1): null, homozygous diploid, competitive growth, Fitness defect score (Z-score): >4 PMID:19043571
- DRS1 (putative ATP-dependent RNA helicase): null, heterozygous diploid, competitive growth, Fitness defect score (Z-score): >4 PMID:19043571
- CBP3 (Cbp3p): null, homozygous diploid, competitive growth, Fitness defect score (Z-score): >4 PMID:19043571
- MSS51 (Mss51p): null, homozygous diploid, competitive growth, Fitness defect score (Z-score): >4 PMID:19043571
- ATP4 (F1F0 ATP synthase subunit 4): null, homozygous diploid, competitive growth, Fitness defect score (Z-score): >4 PMID:19043571
- YGR182C: null, homozygous diploid, competitive growth, Fitness defect score (Z-score): >4 PMID:19043571
- COX10 (protoheme IX farnesyltransferase): null, homozygous diploid, competitive growth, Fitness defect score (Z-score): >4 PMID:19043571
- TRP2 (anthranilate synthase TRP2): null, homozygous diploid, competitive growth, Fitness defect score (Z-score): >4 PMID:19043571
- PET54 (Pet54p): null, homozygous diploid, competitive growth, Fitness defect score (Z-score): >4 PMID:19043571
- IFM1 (translation initiation factor 2): null, homozygous diploid, competitive growth, Fitness defect score (Z-score): >4 PMID:19043571
- COX16 (Cox16p): null, homozygous diploid, competitive growth, Fitness defect score (Z-score): >4 PMID:19043571
- YIM2 (Dubious open reading frame; unlikely to encode a functional protein, based on available experimental and comparative sequence data; not conserved in closely related Saccharomyces species; 5% of ORF overlaps the verified gene IMP1): null, homozygous diploid, competitive growth, Fitness defect score (Z-score): >4 PMID:19043571
- SLM5 (asparagine--tRNA ligase SLM5): null, homozygous diploid, competitive growth, Fitness defect score (Z-score): >4 PMID:19043571
- RPN3 (proteasome regulatory particle lid subunit RPN3): null, heterozygous diploid, competitive growth, Fitness defect score (Z-score): >4 PMID:19043571
- RPT3 (proteasome regulatory particle base subunit RPT3): null, heterozygous diploid, competitive growth, Fitness defect score (Z-score): >4 PMID:19043571
- HMI1 (ATP-dependent 3'-5' DNA helicase): null, homozygous diploid, competitive growth, Fitness defect score (Z-score): >4 PMID:19043571
- MSF1 (phenylalanine--tRNA ligase): null, homozygous diploid, competitive growth, Fitness defect score (Z-score): >4 PMID:19043571
- ENV9 (Env9p): null, homozygous diploid, competitive growth, Fitness defect score (Z-score): >4 PMID:19043571
- MRP7 (mitochondrial 54S ribosomal protein bL27m MRP7): null, homozygous diploid, competitive growth, Fitness defect score (Z-score): >4 PMID:19043571
- PET309 (Pet309p): null, homozygous diploid, competitive growth, Fitness defect score (Z-score): >4 PMID:19043571
- TAT1 (amino acid transporter TAT1): null, homozygous diploid, competitive growth, Fitness defect score (Z-score): >4 PMID:19043571

Phenotype: resistance to chemicals: decreased (3-nitroso-2-phenylimidazo[1,2-a]pyridine)
Parent terms: is a resistance to chemicals: decreased
